Relations of Homo sapiens H2AC8 in curated interaction databases, through Pathway Commons

H2AC8 interacts with AATF (BioGRID) [PMID 27248496]; ABHD5 (IntAct/BioGRID) [PMID 30021884]; ACE2 (BioGRID) [PMID 35792074, 36057605]; ACO1 (BioGRID) [PMID 22863883]; ACTR2 (BioGRID) [PMID 22863883]; ACTR5 (IntAct/BioGRID) [PMID 27248496, 29643506]; ACTR8 (BioGRID) [PMID 27248496]; ADGB (IntAct/BioGRID) [PMID 30021884]; AGO2 (IntAct) [PMID 17932509]; AGO4 (IntAct) [PMID 19167051]; AIMP2 (BioGRID) [PMID 35546148]; ALMS1 (IntAct/BioGRID) [PMID 30021884]; ANAPC1 (BioGRID) [PMID 27248496, 33961781]; ANAPC11 (BioGRID) [PMID 32076268]; ANAPC4 (BioGRID) [PMID 33961781]; ANAPC5 (BioGRID) [PMID 27248496, 33961781]; ANAPC7 (BioGRID) [PMID 27248496]; ANKHD1 (BioGRID) [PMID 33961781]; ANP32E (BioGRID) [PMID 27248496, 33961781]; AP2B1 (BioGRID) [PMID 27248496]; AP3B1 (BioGRID) [PMID 27248496]; APLF (BioGRID) [PMID 33961781]; APOBEC3C (BioGRID) [PMID 27248496, 33961781]; ARID1A (BioGRID) [PMID 27248496]; ARID2 (BioGRID) [PMID 27248496].
H2AC8 interacts with ARID5B (BioGRID) [PMID 33961781]; ATAD5 (BioGRID) [PMID 27248496]; ATP1A1 (BioGRID) [PMID 27248496]; ATP2B1 (IntAct/BioGRID) [PMID 30021884]; ATP2B3 (IntAct/BioGRID) [PMID 30021884]; ATRX (BioGRID) [PMID 23329831, 27248496]; AURKB (BioGRID) [PMID 31586073]; BAP1 (BioGRID) [PMID 26416890, 30349006, 35446349, 35637285]; BARD1 (BioGRID) [PMID 33589814, 34321663]; BAZ1A (BioGRID) [PMID 27248496]; BCAR1 (BioGRID) [PMID 33001583]; BCAS2 (BioGRID) [PMID 33961781]; BCL7A (BioGRID) [PMID 27248496]; BLM (BioGRID) [PMID 27248496]; BMI1 (IntAct/BioGRID) [PMID 26468281, 27832544, 29386386, 33589814, 34316702]; BOP1 (BioGRID) [PMID 27248496]; BRCA1 (BioGRID) [PMID 25131202, 25355358, 29367421, 32092106, 33589814, 34321665]; BRD2 (BioGRID) [PMID 27248496]; BRD4 (BioGRID) [PMID 32416067, 33567268]; BRIX1 (BioGRID) [PMID 27248496]; BRMS1L (BioGRID) [PMID 27248496]; C16orf87 (BioGRID) [PMID 33961781]; CALM1 (BioGRID) [PMID 27248496]; CALM2 (BioGRID) [PMID 27248496]; CALM3 (BioGRID) [PMID 27248496].
H2AC8 interacts with CAMK2A (IntAct/BioGRID) [PMID 31980649]; CAMK2D (BioGRID) [PMID 27248496]; CAND1 (BioGRID) [PMID 21145461]; CBX1 (IntAct/BioGRID) [PMID 21888893, 27248496]; CBX2 (IntAct/BioGRID) [PMID 21282530]; CBX4 (BioGRID) [PMID 21282530]; CBX6 (IntAct/BioGRID) [PMID 21282530]; CBX8 (IntAct/BioGRID) [PMID 21282530, 27248496]; CCDC86 (BioGRID) [PMID 27248496, 33961781]; CCDC97 (BioGRID) [PMID 27248496]; CCND2 (BioGRID) [PMID 27371349]; CCT2 (BioGRID) [PMID 27248496]; CD2AP (BioGRID) [PMID 27248496]; CDC16 (BioGRID) [PMID 27248496]; CDC23 (BioGRID) [PMID 27248496, 33961781]; CDK1 (BioGRID) [PMID 22539978]; CDK2 (BioGRID) [PMID 22539978]; CDY2A (IntAct/BioGRID) [PMID 24981860]; CDY2B (IntAct/BioGRID) [PMID 24981860]; CDYL (BioGRID) [PMID 33961781]; CENPA (IntAct/DIP/BioGRID) [PMID 20080577, 21743476, 24530302]; CENPV (BioGRID) [PMID 27248496]; CES2 (IntAct/BioGRID) [PMID 30021884]; CETN2 (BioGRID) [PMID 27248496, 33961781]; CFDP1 (IntAct/BioGRID) [PMID 24981860, 33961781].
H2AC8 interacts with CHD2 (BioGRID) [PMID 27248496]; CHD3 (BioGRID) [PMID 27248496]; CHD4 (BioGRID) [PMID 32251276]; CHD8 (BioGRID) [PMID 27248496]; CHD9 (BioGRID) [PMID 27248496]; CIT (BioGRID) [PMID 31586073]; CIZ1 (BioGRID) [PMID 27248496]; CKAP4 (BioGRID) [PMID 34079125]; CLSPN (BioGRID) [PMID 33961781]; COMMD4 (BioGRID) [PMID 33875784]; COPB1 (BioGRID) [PMID 27248496]; COPE (BioGRID) [PMID 27248496]; COPS5 (BioGRID) [PMID 21145461]; COQ2 (IntAct/BioGRID) [PMID 29128334]; COX15 (IntAct/BioGRID) [PMID 29128334]; CREBBP (BioGRID) [PMID 12665567]; CSE1L (BioGRID) [PMID 27248496]; CTCF (BioGRID) [PMID 27248496, 33961781]; CUEDC1 (BioGRID) [PMID 33961781]; CUL1 (BioGRID) [PMID 21145461]; CUL4A (BioGRID) [PMID 21145461]; CUL4B (BioGRID) [PMID 21145461]; CUL5 (BioGRID) [PMID 21145461]; CXXC1 (BioGRID) [PMID 33961781]; DAP3 (BioGRID) [PMID 33961781].
H2AC8 interacts with DAXX (BioGRID) [PMID 27248496]; DBN1 (BioGRID) [PMID 27248496]; DDB1 (IntAct/BioGRID) [PMID 27248496, 31142837]; DDB2 (IntAct/BioGRID) [PMID 27248496, 31142837]; DDX1 (BioGRID) [PMID 27248496]; DDX18 (BioGRID) [PMID 27248496, 33961781]; DDX21 (BioGRID) [PMID 27248496, 33961781]; DDX23 (BioGRID) [PMID 27248496]; DDX24 (BioGRID) [PMID 27248496, 35864588]; DDX27 (BioGRID) [PMID 27248496, 33961781]; DDX3X (IntAct) [PMID 22810585]; DDX41 (BioGRID) [PMID 27248496]; DDX50 (BioGRID) [PMID 27248496, 33961781]; DDX52 (BioGRID) [PMID 27248496]; DDX54 (BioGRID) [PMID 27248496]; DHFR2 (BioGRID) [PMID 34079125]; DHX36 (BioGRID) [PMID 33961781]; DHX57 (BioGRID) [PMID 33961781]; DHX9 (BioGRID) [PMID 27248496]; DKC1 (BioGRID) [PMID 27248496, 33961781]; DLD (IntAct/BioGRID) [PMID 29128334]; DLST (IntAct/BioGRID) [PMID 29128334]; DNAH5 (IntAct/BioGRID) [PMID 30021884]; DNAJA1 (BioGRID) [PMID 27248496]; DNAJA2 (BioGRID) [PMID 27248496].
H2AC8 interacts with DNAJC9 (BioGRID) [PMID 27248496]; DNM1L (IntAct/BioGRID) [PMID 29128334]; DNM2 (BioGRID) [PMID 27248496]; DNTTIP1 (BioGRID) [PMID 27248496]; DTX3L (BioGRID) [PMID 35037691]; DYNC1LI1 (BioGRID) [PMID 27248496]; DZIP3 (BioGRID) [PMID 18206970]; E2F1 (BIND) [PMID 11799066]; E2F4 (BIND) [PMID 11799066]; EBNA1BP2 (BioGRID) [PMID 27248496]; EDC4 (BioGRID) [PMID 27248496]; EEA1 (BioGRID) [PMID 27248496]; EEF1A1 (IntAct/BioGRID) [PMID 30021884]; EHD4 (BioGRID) [PMID 22863883]; EID1 (BioGRID) [PMID 11964378]; EIF2AK2 (BioGRID) [PMID 20484669]; EIF3E (BioGRID) [PMID 27248496]; EIF6 (BioGRID) [PMID 27248496]; ELK4 (IntAct/BioGRID) [PMID 31980649]; EP300 (BioGRID) [PMID 8945521, 11830591, 11884585, 11983172, 14585496, 14752096 and 2 more]; EP400 (IntAct/BioGRID) [PMID 30021884]; EPAS1 (IntAct/BioGRID) [PMID 24981860]; EPB41L2 (BioGRID) [PMID 27248496]; EPB41L5 (BioGRID) [PMID 33961781]; EPPK1 (BioGRID) [PMID 27248496].
H2AC8 interacts with EPRS1 (BioGRID) [PMID 27248496]; ERCC6 (IntAct/BioGRID) [PMID 11003660, 30021884]; EXOC2 (BioGRID) [PMID 27248496]; EXOC3 (BioGRID) [PMID 27248496]; EXOC4 (BioGRID) [PMID 27248496]; EXOC7 (BioGRID) [PMID 27248496]; EZH2 (BioGRID) [PMID 24457600, 27248496, 33479123]; FAM111A (BioGRID) [PMID 33961781]; FANCD2 (BioGRID) [PMID 22828868]; FBL (BioGRID) [PMID 27248496]; FLNC (IntAct/BioGRID) [PMID 30021884]; FTSJ3 (BioGRID) [PMID 27248496]; FXR2 (BioGRID) [PMID 27248496]; GABARAP (IntAct) [PMID 20562859]; GABARAPL1 (IntAct) [PMID 20562859]; GABARAPL2 (IntAct) [PMID 20562859]; GADD45GIP1 (BioGRID) [PMID 33961781]; GAPDH (IntAct/BioGRID) [PMID 30021884]; GINS1 (BioGRID) [PMID 33961781]; GINS3 (BioGRID) [PMID 33961781]; GINS4 (BioGRID) [PMID 33961781]; GLYR1 (BioGRID) [PMID 27248496]; GON4L (BioGRID) [PMID 27248496, 33961781]; GTF2I (BioGRID) [PMID 27248496]; GTF3C1 (BioGRID) [PMID 27248496].
H2AC8 interacts with GTF3C3 (BioGRID) [PMID 27248496]; GTF3C4 (BioGRID) [PMID 27248496]; H1-0 (IntAct/BioGRID) [PMID 30021884]; H1-1 (IntAct/BioGRID) [PMID 30021884]; H1-10 (BioGRID) [PMID 27248496]; H1-2 (IntAct/BioGRID) [PMID 27248496, 30021884]; H1-5 (IntAct/BioGRID) [PMID 30021884]; H1-6 (BioGRID) [PMID 33961781]; H2AC11 (BioGRID) [PMID 33961781]; H2AC13 (BioGRID) [PMID 33961781]; H2AC15 (BioGRID) [PMID 33961781]; H2AC16 (BioGRID) [PMID 33961781]; H2AC17 (BioGRID) [PMID 33961781]; H2AC18 (BioGRID) [PMID 27248496]; H2AC19 (BioGRID) [PMID 27248496]; H2AC20 (BioGRID) [PMID 33961781]; H2AC21 (BioGRID) [PMID 27248496, 33961781]; H2AC25 (BioGRID) [PMID 27248496]; H2AX (BioGRID) [PMID 27248496]; H2AZ1 (BioGRID) [PMID 27248496, 33961781]; H2BC11 (IntAct/DIP/BioGRID) [PMID 20498094, 21743476, 27248496, 29643506, 30287617, 30733384 and 2 more]; H2BC12 (BioGRID) [PMID 27248496, 33961781]; H2BC12L (IntAct/BioGRID) [PMID 30021884]; H2BC13 (IntAct/BioGRID) [PMID 30021884]; H2BC14 (IntAct/BioGRID) [PMID 30021884].
H2AC8 interacts with H2BC15 (IntAct/BioGRID) [PMID 30021884, 32296183]; H2BC17 (BioGRID) [PMID 27248496, 33961781]; H2BC18 (IntAct/BioGRID) [PMID 30021884]; H2BC20P (IntAct/BioGRID) [PMID 30021884]; H2BC21 (IntAct/BioGRID) [PMID 30021884]; H2BC3 (BioGRID) [PMID 22828868, 33875784, 35938192]; H2BC5 (IntAct/BioGRID) [PMID 27248496, 30021884, 33961781]; H2BC9 (IntAct/BioGRID) [PMID 30021884]; H3-3A (IntAct/BioGRID) [PMID 27248496, 30021884, 30287617, 30733384]; H3-3B (IntAct/BioGRID) [PMID 27248496, 30021884, 30287617, 30733384]; H3-4 (IntAct/DIP/BioGRID) [PMID 20498094, 30021884]; H3-7 (BioGRID) [PMID 30021884, 33961781]; H3C1 (IntAct/DIP/BioGRID) [PMID 20080577, 20498094, 21743476, 23415232, 27248496, 29643506 and 2 more]; H3C10 (IntAct/DIP/BioGRID) [PMID 20080577, 20498094, 21743476, 23415232, 27248496, 29643506 and 2 more]; H3C11 (IntAct/DIP/BioGRID) [PMID 20080577, 20498094, 21743476, 23415232, 27248496, 29643506 and 2 more]; H3C12 (IntAct/DIP/BioGRID) [PMID 20080577, 20498094, 21743476, 23415232, 27248496, 29643506 and 2 more]; H3C13 (IntAct/BioGRID) [PMID 27248496, 29104064, 30021884]; H3C14 (IntAct/BioGRID) [PMID 27248496, 29104064, 30021884]; H3C15 (IntAct/BioGRID) [PMID 27248496, 29104064, 30021884]; H3C2 (IntAct/DIP/BioGRID) [PMID 20080577, 20498094, 21743476, 23415232, 27248496, 29643506 and 2 more]; H3C3 (IntAct/DIP/BioGRID) [PMID 20080577, 20498094, 21743476, 23415232, 27248496, 29643506 and 2 more]; H3C4 (IntAct/DIP/BioGRID) [PMID 20080577, 20498094, 21743476, 23415232, 27248496, 29643506 and 2 more]; H3C6 (IntAct/DIP/BioGRID) [PMID 20080577, 20498094, 21743476, 23415232, 27248496, 29643506 and 2 more]; H3C7 (IntAct/DIP/BioGRID) [PMID 20080577, 20498094, 21743476, 23415232, 27248496, 29643506 and 2 more]; H3C8 (IntAct/DIP/BioGRID) [PMID 20080577, 20498094, 21743476, 23415232, 27248496, 29643506 and 2 more].
H2AC8 interacts with H4C1 (IntAct/DIP/BioGRID) [PMID 20498094, 21743476, 27248496, 29643506, 30021884, 30287617 and 3 more]; H4C11 (IntAct/DIP/BioGRID) [PMID 20498094, 21743476, 27248496, 29643506, 30021884, 30287617 and 3 more]; H4C12 (IntAct/DIP/BioGRID) [PMID 20498094, 21743476, 27248496, 29643506, 30021884, 30287617 and 3 more]; H4C13 (IntAct/DIP/BioGRID) [PMID 20498094, 21743476, 27248496, 29643506, 30021884, 30287617 and 3 more]; H4C14 (IntAct/DIP/BioGRID) [PMID 20498094, 21743476, 27248496, 29643506, 30021884, 30287617 and 3 more]; H4C15 (IntAct/DIP/BioGRID) [PMID 20498094, 21743476, 27248496, 29643506, 30021884, 30287617 and 3 more]; H4C16 (IntAct/DIP/BioGRID) [PMID 20498094, 21743476, 27248496, 29643506, 30021884, 30287617 and 3 more]; H4C2 (IntAct/DIP/BioGRID) [PMID 20498094, 21743476, 27248496, 29643506, 30021884, 30287617 and 3 more]; H4C3 (IntAct/DIP/BioGRID) [PMID 20498094, 21743476, 27248496, 29643506, 30021884, 30287617 and 3 more]; H4C4 (IntAct/DIP/BioGRID) [PMID 20498094, 21743476, 27248496, 29643506, 30021884, 30287617 and 3 more]; H4C5 (IntAct/DIP/BioGRID) [PMID 20498094, 21743476, 27248496, 29643506, 30021884, 30287617 and 3 more]; H4C6 (IntAct/DIP/BioGRID) [PMID 20498094, 21743476, 27248496, 29643506, 30021884, 30287617 and 3 more]; H4C8 (IntAct/DIP/BioGRID) [PMID 20498094, 21743476, 27248496, 29643506, 30021884, 30287617 and 3 more]; H4C9 (IntAct/DIP/BioGRID) [PMID 20498094, 21743476, 27248496, 29643506, 30021884, 30287617 and 3 more]; HCFC1 (IntAct/BioGRID) [PMID 30021884]; HDAC1 (BioGRID) [PMID 27248496]; HDAC6 (BioGRID) [PMID 35676659]; HEXIM1 (BioGRID) [PMID 29845934]; HIRA (BioGRID) [PMID 33961781]; HIRIP3 (BioGRID) [PMID 27248496]; HLA-B (IntAct) [PMID 30021884]; HLTF (BioGRID) [PMID 27248496, 33961781]; HMCES (BioGRID) [PMID 33961781]; HMG20A (BioGRID) [PMID 27248496]; HMGA1 (IntAct/BioGRID) [PMID 30021884].
H2AC8 interacts with HMGN1 (IntAct/BioGRID) [PMID 30021884]; HMGN2 (IntAct/BioGRID) [PMID 30021884]; HNRNPA0 (BioGRID) [PMID 27248496]; HNRNPA1 (BioGRID) [PMID 22863883, 25324306]; HNRNPA2B1 (BioGRID) [PMID 22863883, 27248496]; HNRNPAB (BioGRID) [PMID 27248496]; HNRNPC (BioGRID) [PMID 27248496]; HNRNPD (BioGRID) [PMID 26318153, 27248496]; HNRNPK (IntAct) [PMID 30021884]; HNRNPUL1 (BioGRID) [PMID 27248496]; HP1BP3 (IntAct/BioGRID) [PMID 30021884, 33961781]; HSD17B10 (IntAct/BioGRID) [PMID 29128334]; HSPA1A (BioGRID) [PMID 27248496]; HSPA1B (BioGRID) [PMID 27248496]; HSPA4L (BioGRID) [PMID 27248496]; HSPA7 (BioGRID) [PMID 27248496]; HSPA8 (BioGRID) [PMID 32687490]; HSPH1 (BioGRID) [PMID 27248496]; HUWE1 (BioGRID) [PMID 25147182]; HYPK (IntAct/BioGRID) [PMID 24981860]; IARS1 (BioGRID) [PMID 27248496]; IDE (IntAct/BioGRID) [PMID 30021884]; IMPDH2 (BioGRID) [PMID 34079125]; INO80 (IntAct/BioGRID) [PMID 27248496, 29643506]; INO80B (IntAct) [PMID 29643506].
H2AC8 interacts with IPO5 (BioGRID) [PMID 27248496]; IPO9 (BioGRID) [PMID 33961781]; ITGA4 (BioGRID) [PMID 22623428]; JUN (IntAct) [PMID 25609649]; KAT2A (BioGRID) [PMID 18469533]; KAT2B (BioGRID) [PMID 10891493, 11830591, 12813456]; KAT5 (BioGRID) [PMID 27153538]; KAT7 (BioGRID) [PMID 27248496]; KDM1A (BioGRID) [PMID 34079125]; KIF11 (BioGRID) [PMID 27248496]; KIF14 (BioGRID) [PMID 31586073]; KIF18B (BioGRID) [PMID 27248496]; KIF20A (BioGRID) [PMID 27248496, 31586073]; KIF22 (BioGRID) [PMID 27248496]; KMT2A (BioGRID) [PMID 27248496]; KNOP1 (BioGRID) [PMID 33961781]; KPNA4 (IntAct) [PMID 22810585]; KPNA6 (BioGRID) [PMID 27248496]; KRI1 (BioGRID) [PMID 33961781]; KRR1 (BioGRID) [PMID 27248496, 33961781]; KRT18 (BioGRID) [PMID 27248496]; KRT19 (BioGRID) [PMID 27248496]; KRT8 (BioGRID) [PMID 27248496]; LARP7 (BioGRID) [PMID 26725010, 29845934, 33961781]; LARS1 (BioGRID) [PMID 27248496].
H2AC8 interacts with LIG3 (BioGRID) [PMID 27248496, 33961781]; LMNA (IntAct/BioGRID) [PMID 30021884, 30419336]; LOXL2 (BioGRID) [PMID 31409639]; LRPPRC (BioGRID) [PMID 27248496]; LRRC27 (IntAct/BioGRID) [PMID 30021884]; LRWD1 (BioGRID) [PMID 27248496]; LTV1 (BioGRID) [PMID 33961781]; LUC7L (BioGRID) [PMID 27248496, 33961781]; LYAR (BioGRID) [PMID 27248496]; MACROH2A1 (BioGRID) [PMID 25417162, 27248496, 33961781]; MACROH2A2 (BioGRID) [PMID 33961781]; MAP4K1 (BioGRID) [PMID 17895239]; MAPK1 (BioGRID) [PMID 19847302]; MAPK3 (BioGRID) [PMID 19847302]; MAPT (IntAct) [PMID 32812023]; MAZ (BioGRID) [PMID 27248496]; MCM2 (BioGRID) [PMID 25963833, 27248496, 30104407, 33961781]; MCM4 (BioGRID) [PMID 27248496, 33961781]; MCM5 (BioGRID) [PMID 25963833]; MCM6 (BioGRID) [PMID 27248496, 33961781]; MCM7 (BioGRID) [PMID 27248496]; MDN1 (BioGRID) [PMID 27248496]; MEPCE (BioGRID) [PMID 29845934]; METTL14 (BioGRID) [PMID 36597993]; MICAL1 (BioGRID) [PMID 33961781].
H2AC8 interacts with MICALL2 (BioGRID) [PMID 36307841]; MIDEAS (BioGRID) [PMID 27248496]; MIER1 (BioGRID) [PMID 33961781]; MIER3 (BioGRID) [PMID 33961781]; MMS22L (BioGRID) [PMID 33961781]; MOV10 (BioGRID) [PMID 22658674]; MPG (BioGRID) [PMID 27248496]; MPHOSPH10 (BioGRID) [PMID 33961781]; MRPL10 (BioGRID) [PMID 33961781]; MRPL16 (BioGRID) [PMID 33961781]; MRPL17 (BioGRID) [PMID 33961781]; MRPL18 (BioGRID) [PMID 33961781]; MRPL27 (BioGRID) [PMID 33961781]; MRPL48 (BioGRID) [PMID 33961781]; MRPL57 (BioGRID) [PMID 33961781]; MSH3 (BioGRID) [PMID 33961781]; MYB (BioGRID) [PMID 29954426]; MYBBP1A (BioGRID) [PMID 27248496]; MYC (IntAct) [PMID 21150319]; MYH10 (BioGRID) [PMID 27248496]; MYLK2 (IntAct/BioGRID) [PMID 31980649]; MYSM1 (BioGRID) [PMID 32466590]; NAP1L1 (BioGRID) [PMID 27248496, 33961781]; NAP1L4 (BioGRID/HPRD) [PMID 9325046, 27248496, 33961781]; NCAPG (BioGRID) [PMID 27248496].
H2AC8 interacts with NCAPH (BioGRID) [PMID 27248496]; NEDD8 (BioGRID) [PMID 21145461]; NEK4 (IntAct/BioGRID) [PMID 25798074]; NFKB1 (IntAct) [PMID 25609649]; NFX1 (BioGRID) [PMID 17267499]; NIP7 (BioGRID) [PMID 27248496]; NMT2 (IntAct/BioGRID) [PMID 30021884]; NOC2L (BioGRID) [PMID 27248496]; NOC3L (BioGRID) [PMID 27248496]; NOL10 (BioGRID) [PMID 27248496]; NOL12 (IntAct/BioGRID) [PMID 30021884]; NOP16 (BioGRID) [PMID 33961781]; NOP56 (BioGRID) [PMID 27248496]; NOP58 (BioGRID) [PMID 27248496]; NPM1 (BioGRID) [PMID 34079125]; NR2C2 (BioGRID) [PMID 30463901]; NUMA1 (BioGRID) [PMID 27248496]; NXF1 (BioGRID) [PMID 22658674]; OR56A3 (IntAct/BioGRID) [PMID 30021884]; ORC3 (BioGRID) [PMID 27248496]; PABPC4 (BioGRID) [PMID 27248496]; PARK7 (IntAct/BioGRID) [PMID 29128334]; PARN (BioGRID) [PMID 27248496]; PARP1 (BioGRID) [PMID 27248496, 33961781]; PARP2 (BioGRID) [PMID 27248496, 33961781].
H2AC8 interacts with PBRM1 (BioGRID) [PMID 27248496]; PCGF1 (BioGRID) [PMID 18460542, 29386386]; PDCD11 (BioGRID) [PMID 27248496]; PDHA1 (IntAct/BioGRID) [PMID 29128334]; PDS5B (BioGRID) [PMID 27248496]; PELP1 (BioGRID) [PMID 27248496, 33961781]; PES1 (BioGRID) [PMID 27248496]; PHB1 (BioGRID) [PMID 27025967]; PHC2 (BioGRID) [PMID 27248496]; PHF14 (BioGRID) [PMID 27248496, 33961781]; PHF6 (BioGRID) [PMID 27248496]; PHTF1 (IntAct/BioGRID) [PMID 30021884]; PINK1 (BioGRID) [PMID 31300519]; PIP5K1A (BioGRID) [PMID 27248496]; PLK4 (IntAct/BioGRID) [PMID 24981860]; PNKP (BioGRID) [PMID 27248496]; POGZ (BioGRID) [PMID 27248496]; POLDIP3 (BioGRID) [PMID 27248496]; POLH (BioGRID) [PMID 31586398]; POLR1A (BioGRID) [PMID 27248496]; POLR3F (BioGRID) [PMID 33961781]; POP1 (BioGRID) [PMID 27248496]; POU2F1 (BioGRID) [PMID 27465491]; PPAN (BioGRID) [PMID 27248496]; PPM1B (IntAct/BioGRID) [PMID 27880917].
H2AC8 interacts with PPM1G (IntAct/BioGRID) [PMID 27248496, 28330616, 33961781, 35271311]; PPP1CB (BioGRID) [PMID 27248496]; PPP1CC (BioGRID) [PMID 27248496]; PPP1R26 (IntAct/BioGRID) [PMID 30021884]; PRC1 (BioGRID) [PMID 31586073]; PRDM10 (BioGRID) [PMID 33961781]; PRDM13 (IntAct/BioGRID) [PMID 24981860]; PRKACB (BioGRID) [PMID 34244791]; PRKCB (IntAct/BioGRID) [PMID 31980649]; PRKDC (BioGRID) [PMID 27248496]; PRMT5 (BioGRID) [PMID 30082494, 35046516, 35149174]; PRP4K (BioGRID) [PMID 27248496]; PRPF3 (BioGRID) [PMID 27248496]; PRPF6 (BioGRID) [PMID 27248496]; PRRC2A (BioGRID) [PMID 27248496]; PSMD4 (BioGRID) [PMID 28988533]; PTEN (BioGRID) [PMID 26561776]; PTPN6 (BioGRID) [PMID 35938192]; PURA (BioGRID) [PMID 27248496]; PURB (BioGRID) [PMID 27248496, 33961781]; QARS1 (BioGRID) [PMID 27248496]; RACGAP1 (BioGRID) [PMID 27248496]; RAD18 (IntAct/BioGRID) [PMID 24981860, 33508099]; RAD23B (BioGRID) [PMID 27248496]; RAI1 (BioGRID) [PMID 27248496].
H2AC8 interacts with RALBP1 (IntAct/BioGRID) [PMID 31980649]; RANGAP1 (BioGRID) [PMID 27248496]; RARA (BioGRID) [PMID 34079125]; RBBP5 (BioGRID) [PMID 27248496]; RBM19 (BioGRID) [PMID 33961781]; RBM26 (BioGRID) [PMID 27248496]; RBM27 (BioGRID) [PMID 27248496]; RBM39 (BioGRID) [PMID 28302793]; RBM45 (IntAct/BioGRID) [PMID 26979993]; RCC1 (IntAct/BioGRID) [PMID 27248496, 30021884]; RECQL4 (BioGRID) [PMID 29229926]; RFC1 (BioGRID) [PMID 27248496]; RFC2 (BioGRID) [PMID 27248496]; RFC3 (BioGRID) [PMID 27248496]; RFC4 (BioGRID) [PMID 27248496]; RFC5 (BioGRID) [PMID 27248496]; RFXAP (IntAct/BioGRID) [PMID 30021884]; RHOC (BioGRID) [PMID 31871319]; RHOH (IntAct/BioGRID) [PMID 30021884]; RING1 (BioGRID) [PMID 29386386, 33589814]; RNF113A (BioGRID) [PMID 35819319]; RNF168 (BioGRID) [PMID 19203579, 27153538, 29233925, 31376412, 31501315, 33022275 and 2 more]; RNF169 (BioGRID) [PMID 33022275]; RNF2 (BioGRID) [PMID 18460542, 25355358, 27832544, 31093962, 33589814, 34321665]; RNF20 (BioGRID) [PMID 37633270].
H2AC8 interacts with RNF40 (BioGRID) [PMID 37633270]; RNF8 (BioGRID) [PMID 33710666]; RNLS (IntAct) [PMID 30456273]; RPA1 (BioGRID) [PMID 27248496]; RPA2 (BioGRID) [PMID 27248496]; RPA3 (BioGRID) [PMID 27248496]; RPL17 (BioGRID) [PMID 22863883]; RPL26 (BioGRID) [PMID 33961781]; RPL26L1 (BioGRID) [PMID 33961781]; RPL3 (BioGRID) [PMID 33961781]; RPL31 (BioGRID) [PMID 33961781]; RPL36AL (BioGRID) [PMID 33961781]; RPL6 (BioGRID) [PMID 30598506]; RPS10 (BioGRID) [PMID 33961781]; RPS15 (BioGRID) [PMID 33961781]; RPS16 (BioGRID) [PMID 33961781]; RPS17 (BioGRID) [PMID 33961781]; RPS19 (BioGRID) [PMID 33961781]; RPS24 (BioGRID) [PMID 33961781]; RPS27A (BioGRID) [PMID 30021884, 33961781]; RPS3 (BioGRID) [PMID 33961781]; RPS6KA3 (IntAct/BioGRID) [PMID 31980649]; RPS7 (BioGRID) [PMID 27248496]; RRP1 (BioGRID) [PMID 27248496]; RRP12 (BioGRID) [PMID 27248496].
H2AC8 interacts with RRP1B (BioGRID) [PMID 27248496]; RSF1 (BioGRID) [PMID 33961781]; RTCB (BioGRID) [PMID 27248496]; RUVBL1 (IntAct) [PMID 29643506]; RUVBL2 (IntAct) [PMID 29643506]; RYBP (IntAct) [PMID 34316702]; SART1 (BioGRID) [PMID 27248496]; SART3 (BioGRID) [PMID 27248496, 33961781]; SCAF11 (BioGRID) [PMID 27248496]; SCML2 (BioGRID) [PMID 27248496]; SDHA (IntAct/BioGRID) [PMID 29128334]; SEC24C (IntAct/BioGRID) [PMID 27248496, 30021884]; SENP3 (BioGRID) [PMID 27248496, 33961781]; SEPTIN1 (IntAct/BioGRID) [PMID 30021884]; SETD1A (BioGRID) [PMID 27248496, 33961781]; SF3B2 (BioGRID) [PMID 33961781]; SHMT2 (BioGRID) [PMID 22658674]; SHPRH (BioGRID) [PMID 27248496]; SIRT2 (BioGRID) [PMID 35066290]; SIRT6 (BioGRID) [PMID 34244565]; SKP1 (BioGRID) [PMID 27248496]; SLC16A11 (IntAct) [PMID 28666119]; SMARCA5 (BioGRID) [PMID 27248496]; SMARCB1 (BioGRID) [PMID 27248496]; SMN1 (IntAct) [PMID 19928837].
H2AC8 interacts with SMN2 (IntAct) [PMID 19928837]; SNRPA (BioGRID) [PMID 27248496]; SNRPD3 (BioGRID) [PMID 27248496]; SNRPE (BioGRID) [PMID 27248496]; SNX18 (BioGRID) [PMID 27248496]; SOD1 (IntAct/BioGRID) [PMID 29128334]; SPATS2L (BioGRID) [PMID 33961781]; SPTAN1 (BioGRID) [PMID 27248496]; SPTBN1 (BioGRID) [PMID 27248496]; SPTY2D1 (BioGRID) [PMID 33961781]; SRP72 (BioGRID) [PMID 27248496]; SRRM1 (BioGRID) [PMID 27248496]; SS18L2 (BioGRID) [PMID 33961781]; SSBP1 (BioGRID) [PMID 27248496]; SSRP1 (BioGRID) [PMID 27248496, 33961781]; STRBP (IntAct/BioGRID) [PMID 30021884]; SUPT16H (BioGRID) [PMID 18206970, 27248496, 33961781]; SUPT5H (BioGRID) [PMID 33961781]; SUPT6H (BioGRID) [PMID 33961781]; SURF6 (BioGRID) [PMID 33961781]; SUZ12 (BioGRID) [PMID 24457600, 27248496]; SVIL (IntAct/BioGRID) [PMID 30021884]; SYNCRIP (BioGRID) [PMID 27248496]; TAF6 (BioGRID) [PMID 27248496]; TBC1D10B (BioGRID) [PMID 27248496].
H2AC8 interacts with TCF20 (BioGRID) [PMID 27248496]; TERF2 (BioGRID) [PMID 27248496]; TES (BioGRID) [PMID 28378594]; TEX10 (BioGRID) [PMID 33961781]; TFCP2 (BioGRID) [PMID 31501420]; THAP12 (BioGRID) [PMID 33961781]; TIMELESS (BioGRID) [PMID 33961781]; TIPIN (BioGRID) [PMID 33961781]; TJP1 (BioGRID) [PMID 27248496]; TKT (BioGRID) [PMID 27248496]; TNFRSF1A (IntAct) [PMID 14743216]; TNPO2 (BioGRID) [PMID 27248496]; TONSL (IntAct/BioGRID) [PMID 21113133, 27248496, 33961781]; TOP2A (BioGRID) [PMID 27248496]; TP53 (BioGRID) [PMID 27248496]; TP53BP1 (BioGRID) [PMID 33022275]; TPT1 (IntAct) [PMID 27607350]; TRIM37 (BioGRID) [PMID 27832544, 33194618]; TRIM41 (BioGRID) [PMID 33961781]; TRIM67 (BioGRID) [PMID 36215168]; TRIP12 (BioGRID) [PMID 27248496]; TRIP13 (BioGRID) [PMID 22863883]; TSPYL1 (BioGRID) [PMID 27248496]; TSPYL5 (BioGRID) [PMID 35772497]; TTN (IntAct/BioGRID) [PMID 30021884].
H2AC8 interacts with TUBA1C (BioGRID) [PMID 27248496]; TUBB (BioGRID) [PMID 27248496]; TUBG1 (BioGRID) [PMID 27248496]; TXNL4A (BioGRID) [PMID 27248496]; U2AF1 (BioGRID) [PMID 27248496]; U2AF2 (BioGRID) [PMID 27248496]; U2SURP (BioGRID) [PMID 33961781]; UBA52 (IntAct/BioGRID) [PMID 30021884]; UBB (BioGRID) [PMID 30021884]; UBC (BioGRID) [PMID 24196443, 30021884]; UBE2D3 (BioGRID) [PMID 37633270]; UBE2N (BioGRID) [PMID 34321665]; UBE3A (IntAct) [PMID 29426014]; UBQLN4 (BioGRID) [PMID 27248496]; UBR5 (BioGRID) [PMID 31586398]; UBR7 (BioGRID) [PMID 30923315]; UFL1 (BioGRID) [PMID 32545848]; UHRF1 (HPRD) [PMID 14993289]; UNC79 (IntAct/BioGRID) [PMID 30021884]; USF3 (IntAct/BioGRID) [PMID 30021884]; USP16 (BioGRID) [PMID 24013421, 36197973]; USP2 (BioGRID) [PMID 36932026]; USP22 (BioGRID) [PMID 18469533]; USP3 (BioGRID) [PMID 17980597]; USP48 (BioGRID) [PMID 27248496, 33903120].
H2AC8 interacts with USP51 (BioGRID) [PMID 30192049]; USP7 (BioGRID) [PMID 27248496]; UTP23 (BioGRID) [PMID 33961781]; UTP3 (BioGRID) [PMID 33961781]; VARS1 (BioGRID) [PMID 27248496]; VDAC1 (IntAct/BioGRID) [PMID 29128334]; VIM (BioGRID) [PMID 27248496]; VIRMA (BioGRID) [PMID 29507755]; WDR12 (BioGRID) [PMID 27248496]; WDR4 (BioGRID) [PMID 26751069]; WDR5 (BioGRID) [PMID 33022573]; WDR76 (BioGRID) [PMID 27248496, 33961781]; XPC (BioGRID) [PMID 27248496, 33961781]; XRCC1 (BioGRID) [PMID 27248496, 33961781]; XRCC5 (BioGRID) [PMID 27248496]; XRCC6 (BioGRID) [PMID 27248496, 33961781]; YAP1 (BioGRID) [PMID 31501420]; YBX1 (BioGRID) [PMID 27248496, 33961781]; YBX3 (BioGRID) [PMID 33961781]; YTHDC2 (BioGRID) [PMID 33961781]; YWHAB (BioGRID) [PMID 27248496]; YWHAQ (BioGRID) [PMID 27248496]; ZC3H8 (BioGRID) [PMID 33961781]; ZCRB1 (BioGRID) [PMID 33961781]; ZFP91 (BioGRID) [PMID 27248496, 33961781].
H2AC8 interacts with ZFR (BioGRID) [PMID 27248496]; ZMYM3 (BioGRID) [PMID 27248496]; ZMYND8 (BioGRID) [PMID 25593309, 27248496]; ZNF395 (IntAct/BioGRID) [PMID 30021884]; ZNF512 (BioGRID) [PMID 27248496, 33961781]; ZNF611 (IntAct/BioGRID) [PMID 30021884]; ZNF638 (BioGRID) [PMID 27248496]; ZNF687 (BioGRID) [PMID 27248496]; ZSCAN30 (IntAct/BioGRID) [PMID 30021884].
H2AC8 is affected by double-stranded DNA (IntAct) [PMID 14681455, 20498094, 21812398, 26694698]; double-stranded DNA fragment (IntAct) [PMID 14681455, 18097444, 23324462].
H2AC8 is in a complex with CENPA (IntAct) [PMID 14681455, 18097444, 23324462]; H2BC11 (IntAct) [PMID 14681455, 18097444, 20498094, 21812398, 23324462, 26694698]; H3-4 (IntAct) [PMID 14681455, 20498094]; H3C1 (IntAct) [PMID 14681455, 21812398]; H3C10 (IntAct) [PMID 14681455, 21812398]; H3C11 (IntAct) [PMID 14681455, 21812398]; H3C12 (IntAct) [PMID 14681455, 21812398]; H3C13 (IntAct) [PMID 14681455, 26694698]; H3C14 (IntAct) [PMID 14681455, 26694698]; H3C15 (IntAct) [PMID 14681455, 26694698]; H3C2 (IntAct) [PMID 14681455, 21812398]; H3C3 (IntAct) [PMID 14681455, 21812398]; H3C4 (IntAct) [PMID 14681455, 21812398]; H3C6 (IntAct) [PMID 14681455, 21812398]; H3C7 (IntAct) [PMID 14681455, 21812398]; H3C8 (IntAct) [PMID 14681455, 21812398]; H4C1 (IntAct) [PMID 14681455, 18097444, 20498094, 21812398, 23324462, 26694698]; H4C11 (IntAct) [PMID 14681455, 18097444, 20498094, 21812398, 23324462, 26694698]; H4C12 (IntAct) [PMID 14681455, 18097444, 20498094, 21812398, 23324462, 26694698]; H4C13 (IntAct) [PMID 14681455, 18097444, 20498094, 21812398, 23324462, 26694698]; H4C14 (IntAct) [PMID 14681455, 18097444, 20498094, 21812398, 23324462, 26694698]; H4C15 (IntAct) [PMID 14681455, 18097444, 20498094, 21812398, 23324462, 26694698]; H4C16 (IntAct) [PMID 14681455, 18097444, 20498094, 21812398, 23324462, 26694698]; H4C2 (IntAct) [PMID 14681455, 18097444, 20498094, 21812398, 23324462, 26694698]; H4C3 (IntAct) [PMID 14681455, 18097444, 20498094, 21812398, 23324462, 26694698].
H2AC8 is in a complex with H4C4 (IntAct) [PMID 14681455, 18097444, 20498094, 21812398, 23324462, 26694698]; H4C5 (IntAct) [PMID 14681455, 18097444, 20498094, 21812398, 23324462, 26694698]; H4C6 (IntAct) [PMID 14681455, 18097444, 20498094, 21812398, 23324462, 26694698]; H4C8 (IntAct) [PMID 14681455, 18097444, 20498094, 21812398, 23324462, 26694698]; H4C9 (IntAct) [PMID 14681455, 18097444, 20498094, 21812398, 23324462, 26694698].